Plch1
Mus musculus, miEAA, miRTarBase mature

microRNAs (3):
- mmu-miR-24-3p
- mmu-miR-34b-5p
- mmu-miR-541-5p
